Organism: Mus musculus
Source: miEAA, miRWalk GO mature

microRNAs (3):
- mmu-miR-7b-5p
- mmu-miR-9-5p
- mmu-miR-136-5p

microRNA set: GO0071813 lipoprotein particle binding
